Structure: adult doublesex pC1 (male) neuron
Species: Drosophila melanogaster
Database: Alliance of Genome Resources curated wild-type expression
Description: Doublesex-expressing neuron of the male that is part of a cluster in the posterior medial region of the protocerebrum. There are approximately 60 of these cells per hemisphere (Zhou et al., 2014; Kimura et al., 2015; Pavlou et al., 2016; Ren et al., 2016). Many of these are activated by the presence of females, but not males (Takayanagi-Kiya and Kiya, 2019). Most pC1 cells are derived from the DM4 neuroblast, but one male-specific cell arises from DM6 (Ren et al., 2016).
Identifier: FBbt:00047348
Synonyms: doublesex-expressing posterior Cells-1 (male); dsx-expressing posterior Cells-1 (male); dsx-pC1 (male)
Parent terms: is a adult doublesex pC1 neuron; part of male organism
Child terms with annotated genes: adult fruitless P1 (male) neuron (4)

Genes expressed here (2):
- dsx (doublesex): (adult stage, in situ reporter) PMID:24991959; (adult stage, in situ reporter) PMID:26390382; 1 more
- fru (fruitless): (adult stage, in situ reporter) PMID:24991959

Further genes annotated to more specific terms (2):
Optix, elav
